Organism: Mus musculus
Source: Gene Ontology annotations
Aspect: biological process
Evidence codes: IEA electronic annotation; ISO sequence orthology; ISS sequence or structural similarity

Genes annotated directly (1):
- Gars1 (glycyl-tRNA synthetase 1): involved in, IEA; ISS; ISO

Genes annotated directly: involved in, IEA (33):
- Cars1 (cysteinyl-tRNA synthetase 1)
- Cars2 (cysteinyl-tRNA synthetase 2, mitochondrial)
- Dalrd3 (DALR anticodon binding domain containing 3)
- Dars1 (aspartyl-tRNA synthetase 1)
- Dars2 (aspartyl-tRNA synthetase 2 (mitochondrial))
- Ears2 (glutamyl-tRNA synthetase 2, mitochondrial)
- Eprs1 (glutamyl-prolyl-tRNA synthetase 1)
- Hars1 (histidyl-tRNA synthetase 1)
- Hars2 (histidyl-tRNA synthetase 2)
- Iars1 (isoleucyl-tRNA synthetase 1)
- Iars2 (isoleucine-tRNA synthetase 2, mitochondrial)
- Kars1 (lysyl-tRNA synthetase 1)
- Lars1 (leucyl-tRNA synthetase 1)
- Lars2 (leucyl-tRNA synthetase, mitochondrial)
- Mars1 (methionine-tRNA synthetase 1)
- Mars2 (methionine-tRNA synthetase 2 (mitochondrial))
- Nars1 (asparaginyl-tRNA synthetase 1)
- Nars2 (asparaginyl-tRNA synthetase 2 (mitochondrial)(putative))
- Pars2 (prolyl-tRNA synthetase (mitochondrial)(putative))
- Qars1 (glutaminyl-tRNA synthetase 1)
- Rars1 (arginyl-tRNA synthetase 1)
- Rars2 (arginyl-tRNA synthetase 2, mitochondrial)
- Sars1 (seryl-tRNA synthetase 1)
- Sars2 (seryl-aminoacyl-tRNA synthetase 2)
- Tars1 (threonyl-tRNA synthetase 1)
- Tars2 (threonyl-tRNA synthetase 2, mitochondrial (putative))
- Tars3 (threonyl-tRNA synthetase 3)
- Vars1 (valyl-tRNA synthetase 1)
- Vars2 (valyl-tRNA synthetase 2, mitochondrial)
- Wars1 (tryptophanyl-tRNA synthetase1)
- Wars2 (tryptophanyl tRNA synthetase 2 (mitochondrial))
- Yars1 (tyrosyl-tRNA synthetase 1)
- Yars2 (tyrosyl-tRNA synthetase 2 (mitochondrial))

Further genes annotated to more specific terms (7):
- Aars1 (alanyl-tRNA synthetase 1)
- Aars2 (alanyl-tRNA synthetase 2, mitochondrial)
- Aarsd1 (alanyl-tRNA synthetase domain containing 1)
- Fars2 (phenylalanine-tRNA synthetase 2, mitochondrial)
- Farsa (phenylalanyl-tRNA synthetase, alpha subunit)
- Farsb (phenylalanyl-tRNA synthetase, beta subunit)
- Lrrc47 (leucine rich repeat containing 47)

GO term: tRNA aminoacylation for protein translation
The synthesis of aminoacyl tRNA by the formation of an ester bond between the 3'-hydroxyl group of the most 3' adenosine of the tRNA and the alpha carboxylic acid group of an amino acid, to be used in ribosome-mediated polypeptide synthesis.
Identifier: GO:0006418
Parent terms: is a tRNA aminoacylation; part of translation
Child terms with annotated genes: alanyl-tRNA aminoacylation (3); arginyl-tRNA aminoacylation (3); asparaginyl-tRNA aminoacylation (3); aspartyl-tRNA aminoacylation (2); cysteinyl-tRNA aminoacylation (2); glutamyl-tRNA aminoacylation (2); glutaminyl-tRNA aminoacylation (2); glycyl-tRNA aminoacylation (1); histidyl-tRNA aminoacylation (2); isoleucyl-tRNA aminoacylation (2); leucyl-tRNA aminoacylation (2); lysyl-tRNA aminoacylation (1); methionyl-tRNA aminoacylation (2); phenylalanyl-tRNA aminoacylation (4); prolyl-tRNA aminoacylation (2); seryl-tRNA aminoacylation (2); threonyl-tRNA aminoacylation (3); tryptophanyl-tRNA aminoacylation (2); tyrosyl-tRNA aminoacylation (2); valyl-tRNA aminoacylation (2); tRNA aminoacylation for mitochondrial protein translation (7)
